# B cell, Choroid

Organism: Homo sapiens
Source: CellMarker 2.0
Tissue: Choroid
Condition: normal

Marker genes (1):
- CD79A (CD79a molecule): experiment (PMID 31712411)

Cell Ontology: CL:0000236
Papers: Single-cell transcriptomics of the human retinal pigment epithelium and choroid in health and macular degeneration. Proceedings of the National Academy of Sciences of the United States of America 2019 (PMID 31712411)
